Organism: Drosophila melanogaster
Source: TFLink, small- and large-scale evidence (part 1 of 2)

Targets (7325):
0670 1 128up 14 14-3-3epsilon 14-3-3zeta 18w 18w-RA 3 312 4E-T 5PtaseI a a10 a6 Aasdh Aatf Aats-lys-RC Aats-val-RA aay Abca3 ABCB7 ABCB7-RA ABCB7-RB ABCD
Abcd3 abd-A Abd-B Abi abitram Abl abo Abp1 abs Ac13E Ac76E Acadvl ACAT Acat1 Acat2 Acbp1 Acbp2 Acbp3 ACC AcCoAS Ace Acf achi Achl Ack
Ack-like Acn Acph-1 Acsl Acsl-RA Acsx1R Acsx2 Act42A Act5C Actbeta Actn Actn3 ACXD Acyp Acyp2 Ada Ada2a Ada2b Ada3 AdamTS-A AdamTS-B Adar Adat1 Adck1 Adck5
ADD1 Adf1 Adgf-A Adgf-A2 Adi1 AdipoR Adk2 Adk3 adp Adsl Adss Aduk Ae2 Aef1 Afg3l2 aft Afti AGBE AGBE-RA ago AGO1 AGO2 AGO3 Agpat1 Agpat2
Agpat3 Agpat4 Agps agt Ahcy AhcyL1 AhcyL2 AIF AIMP1 AIMP2 AIMP3 ais Ak3 Ak6 Akap200 aKap4 AkhR akirin Akr1B Akt Aladin AlaRS AlaRS-m Alas alc
Ald1 Aldh Aldh-III Aldh-III-RE Aldh-III-RI Aldh-RA Aldh7A1 Alg-2 Alg1 Alg11 Alg13 Alg14 Alg2 Alg3 Alg7 Alg9 Alh Alh-RI Alhambra alien ALiX AlkB Alms1a Alp1 Alp12
alph alph-RE alpha-Cat alpha-catenin-related-RA alpha-Catr alpha-Est1 alpha-Est10 alpha-Est2 alpha-Est3 alpha-Est3-RA alpha-Est9 alpha-Man-Ia alpha-Man-Ib alpha-Man-IIb alpha-PheRS alpha-Spec alpha4GT1 alphaCOP alphaKap4 alphaSnap alphaTub84B alphaTub84D Alr AlstR-RB alt
Amacr amn amon AMPdeam Amph AMPKalpha Amun ana ana1 ana2 ana3 Ance anchor Ank Ank2 Ank2-RH Ankle2 Ankrd49 anne anon-WO0172774.138 anon-WO0172774.89 anox Anp Anp32a Ant2
Antp AnxB10 AnxB11 AnxB9 aop aos Aos1 AOX1 AOX3 ap AP-1-2beta AP-1gamma AP-1mu AP-1sigma AP-1sigma-RA AP-2alpha AP-2mu AP-2sigma Apc APC10 ApepP aph-1 aPKC Apl Aplip1
apolpp Apoltp app APP-BP1 Appl Aprt Aps apt apt-RB Apt1 AQP aqz aralar1 Arc1 Arc2 Arc42 Archease Arf1 Arf4 ArfGAP1 ArfGAP3 Arfip Arfrp1 Argk1 Argk2
Argp ArgRS ArgRS-m ari-1 ari-2 Ark-RB Arl1 Arl2 Arl4 Arl5 arm armi Arms Arp1 Arp10 Arp2 Arp3 Arp53D Arp6 Arp8 Arpc1 Arpc2 Arpc3A Arpc4 arr
Ars2 Art1 Art3 Art4 Art7 Art8 Arts aru aru-RA Arv1 arx Asap Asator Asciz asf1 ash1 ash2 Ask1 asl aSMase AsnRS AsnRS-m AsnS asp Asph
ASPP AspRS AspRS-m asrij ast AstA-R1 AstC asun Asx Atac1 Atac3 Ate1 Atet Atf-2 Atg1 Atg13 Atg14 Atg16 Atg18a Atg18b Atg2 Atg3 Atg4a Atg4b Atg5
Atg6 Atg8a Atg9 atl atms atos Atox1 ATP6AP2 ATP7 ATP8A ATP8B Atpalpha ATPCL ATPsynB ATPsynbeta ATPsynC ATPsynCF6 ATPsynD ATPsyndelta ATPsynE ATPsynF ATPsynG ATPsyngamma ATPsynO AttD
Atu Atx2 Atxn7 aub aurA aurB aus aux ave awd Axn axo Axs Axs-RB Axud1 B-H1 B4 B52 bab1 bab2 babo Bacc baf bai Baldspot
ball bam Bap170 Bap55 Bap60 barc bark barr baz bbc bbc-RB bbg bbg-RC BBIP1 BBS1 BBS1-RA bbx bc10 BCAS2 Bcat bcd BcDNA BcDNA.GH02340 BcDNA.GH02439 BcDNA.GH02712
BcDNA.GH03108 BcDNA.GH04637 BcDNA.GH05095 BcDNA.GH06032 BcDNA.GH06193 BcDNA.GH07466 BcDNA.GH07921 BcDNA.GH08385 BcDNA.GH08789 BcDNA.GH09358 BcDNA.LD22679 BcDNA.LD23371 BcDNA.LD34475 BcDNA:AT03227 BcDNA:LD21794 bchs BckdhA BckdhB BCL7-like bcn92 bdg Bdp1 bdwf be BEAF-32
BEAF-32-RA beag beat-Ia beat-Ia-RA beat-IIIc beg bel Bem46 ben Best1 Best2 Bet1 Bet3 Bet5 beta'COP beta-Man beta-PheRS beta-Spec beta4GalNAcTA beta4GalNAcTB beta4GalT7 betaCOP betaggt-I betaGlu betaTub56D
betaTub60D betaTub97EF BG642312 BG:DS00941.11 Bgb bgm BHD Bhmt bi BI-1 bic BicC BicD Bicra BigH1 bigmax Bin1 bin3 bip1 bip2-RA Bka bl-RB blanks Blm Blos1
Blos2 Blos3 Blos4 blot blot-RB blot-RC blow blow-RA blow-RB blp blw Bmcp bmm BNIP3 bnl boca bocks BOD1 Boh2 boi boi-RD bol bon bonsai Boot
bor bora BORCS5 BORCS6 BORCS7 botv BoYb br Br140 brat Brca2 Brd7-9 Brd8 Bre1 brk brm Brms1 brn Bro Brr2 bru-2-RE bru-3-RA bru2 bru3 Bruce
Bruce-RA brun brv3 BRWD3 bs bsd bsf Bsg BTBD9 BtbVII btd BthD Btk btn btn-RA Btnd btz btz-RB Bub1 Bub3 BubR1 Buffy bug Bug22 BuGZ
Bulli bun bves bwa Bx Bx42 by bys c(2)M c(3)G c11.1 c12.1 c12.2 C1GalTA C3G ca Ca-alpha1T CaBP1 cac cact cactin cad Cad87A Cadps Caf1-105
Caf1-105-RA Caf1-180 Caf1-180-RB Caf1-55 CAH8 CAHbeta cal1 CalpA CalpB CalpC Calr Cals caly Cam CaMKI CaMKII Camp Camta cana CanA-14F CanB CanB2 Cand1 CAP Cap-D2
Cap-G Cap-H2 Cap-H2-RB Cap-RA Caper Capr caps capt capu car CASK casp casp-RB cass Cat cathD Catsup cav caz cbc Cbl Cbp20 Cbp80 Golgin97 cbt
Ccdc114 CCDC53 Ccdc56 Ccdc58 Ccdc85 CCHa1-R Cchl Ccm3 CCT1 CCT2 CCT3 CCT4 CCT5 Cct5-RB CCT6 CCT7 CCT8 Ccz1 CD98hc Cda5 CDase Cdc14 Cdc16 cdc16-RA Cdc27
Cdc37 Cdc42 Cdc45 Cdc5 Cdc50 Cdc6 Cdc7 Cdep CdGAPr cdi cdi-RA Cdk1 Cdk12 Cdk2 CDK2AP1 Cdk4 Cdk5 Cdk7 Cdk8 Cdk9 cdm Cds CecC Ced-12 ced-6
Cen CenB1A cenB1A-RB CenG1A Cenp-C Cep135 Cep164 Cep97 Cerk cert cerv Cfp1 Cftr cg cg-RF CG10011 CG10026 CG10053 CG10057 CG10068 CG10077 CG10098 CG10137 CG10139 CG10147
CG10151 CG10151-RD CG10165 CG10171 CG10177 CG10186-RA CG10194 CG10195 CG10209 CG10220 CG10222 CG10232 CG1024 CG10249-RJ CG10254 CG10260-RB CG10265-RB CG10274 CG10283 CG10283-RB CG10284 CG10286 CG10321 CG10324 CG10332
CG10333 CG10338 CG10340 CG10343 CG10347 CG10348 CG10353 CG10353-RD CG10355 CG10365 CG10366 CG10373-RA CG10375 CG10376 CG10383 CG10395 CG10405 CG10418 CG10431 CG10431-RA CG10433 CG10435 CG10444 CG10445 CG10462
CG10465 CG10466 CG10467 CG10467-RA CG10470 CG10492 CG10509 CG10512 CG10512-RA CG10516 CG10517 CG10527 CG10543 CG10543-RC CG10555 CG10561 CG10565 CG10576 CG10581 CG10584 CG10600 CG10602 CG10621 CG10631 CG10638
CG10646 CG10669 CG10727 CG10731 CG10731-RA CG10737 CG10738 CG10738-RA CG1074 CG10747 CG10764 CG10802 CG10804 CG10809 CG10854 CG10859 CG10863 CG10864 CG10866 CG10874 CG10874-RB CG10898 CG10903 CG10916 CG1092
CG10927 CG10931 CG10936 CG10947 CG10948 CG10948-RB CG10949 CG10959 CG10962 CG10973 CG10979 CG10984 CG10984-RB CG11008-RA CG1103 CG11030 CG11035 CG11044 CG1105 CG11050 CG11052 CG11071-RA CG11076 CG11089 CG11095
CG11109 CG11110 CG11122 CG11123 CG11125 CG11127 CG11138-RC CG11151 CG1116 CG11178 CG11180 CG11180-RA CG11198-RA CG11200 CG11247 CG11267 CG11279 CG11279-RA CG11309 CG11333 CG11352-RD CG11356 CG11357 CG11360 CG11362
CG11367 CG11396 CG11398 CG11403 CG11409 CG11413 CG11414 CG11417 CG1142 CG11426 CG11436 CG11444 CG11454 CG11456 CG1146 CG11474 CG11504-RA CG11523 CG11537 CG11537-RA CG11555 CG11560 CG11560-RA CG11562 CG11563
CG11586 CG11590 CG11593 CG11597 CG11597-RA CG11601 CG11608 CG11608-RA CG11617 CG11638 CG11638-RA CG11655 CG11658 CG11674 CG11679 CG11686 CG11699 CG11700 CG11710 CG11714 CG1172 CG11723 CG11737 CG11756 CG11771
CG11776-RA CG11777 CG11777-RA CG11779 CG11779-RA CG11779-RB CG11788 CG11790 CG11791 CG11807 CG11808 CG11811 CG11815 CG11825 CG11828 CG11838-RB CG11839 CG11839-RA CG11844-RB CG11857 CG11858 CG11859-RA CG11870-RC CG11872-RA CG11873-RA
CG11882 CG11883 CG11885 CG11902 CG11906 CG11920 CG11927 CG11935 CG11961 CG11963-RB CG11964 CG11970 CG11975 CG11980 CG11983 CG11986 CG11999 CG12010 CG12010-RB CG12012 CG12012-RA CG12016 CG12024 CG12024-RB CG12025
CG12054 CG12065 CG12075 CG12077-RA CG12081 CG12091 CG12093 CG12099 CG12104 CG12107 CG12112 CG12121 CG12123 CG12128 CG12128-RA CG12129 CG12155 CG12159 CG12159-RA CG12171 CG12177 CG12182 CG12194 CG12204 CG12211
CG12213 CG12213-RB CG12214-RB CG12219 CG12236 CG12237 CG12253 CG12258 CG1227 CG12279 CG12288 CG12288-RA CG12290 CG12299 CG12301 CG12316 CG12320 CG12320-RA CG12321 CG12325 CG1233 CG12338-RA CG12341 CG12343 CG1236
CG12379 CG12384 CG12391 CG12395 CG12402 CG12477 CG12499 CG12511 CG12511-RA CG12520 CG12531 CG12531-RA CG12541 CG12547 CG12560 CG12567 CG12567-RC CG12567-RE CG12576 CG12608 CG12617 CG12617-RA CG12643 CG1265 CG12659
CG12698 CG12702 CG1271 CG12713 CG12728 CG12730 CG12746 CG1275 CG12765-RA CG12769 CG12769-RB CG12772-RA CG12773 CG12818 CG12848 CG12849 CG12851 CG12863 CG12863-RA CG12868 CG12877 CG12883 CG12896 CG12909 CG12926
CG12929 CG12929-RA CG12929-RB CG12935 CG12945 CG12948 CG12974 CG12986 CG12991 CG13001 CG13004 CG13004-RA CG13005 CG13012 CG13012-RB CG13014 CG13032 CG13077 CG13084 CG13084-RA CG13085 CG13086 CG13087-RA CG13088 CG13088-RA
CG1309 CG13097 CG13117 CG13123 CG13124 CG13148 CG13151 CG13151-RA CG1316 CG13165-RA CG1317 CG13170 CG13170-RA CG13177 CG13185 CG13192 CG13197 CG13204 CG13220 CG13248 CG13252 CG13284 CG13284-RB CG13293 CG13312
CG13312-RA CG13315 CG13319 CG13326 CG13334 CG13339 CG13339-RA CG13344 CG13344-RA CG13365 CG13366-RB CG13372 CG13384 CG13384-RF CG13390 CG13390-RA CG13392 CG13398 CG13414 CG1344 CG13445 CG13445-RA CG13484 CG13501 CG13506
CG13531 CG13551 CG13559 CG13559-RA CG13560 CG13560-RA CG13585 CG13599 CG1360 CG13603 CG13623 CG13625 CG13630 CG13631 CG13654 CG13667 CG13667-RB CG13671 CG13689 CG13692 CG13698 CG13707 CG1371 CG13742 CG13743
CG13748 CG13751 CG13760 CG13760-RB CG13762-RB CG13766 CG13770 CG13771 CG13775 CG13775-RA CG13784 CG13800-RA CG13806 CG13850 CG13868 CG13871 CG13871-RA CG13886 CG13887 CG13887-RB CG13887-RC CG13893 CG13894 CG13896 CG13901
CG13907 CG13912 CG13917 CG13919 CG13928 CG13937 CG13949 CG13954 CG13954-RB CG13955 CG13970 CG13970-RA CG13982 CG13994 CG14036 CG14036-RA CG14053 CG14053-RA CG1407 CG14073 CG14074 CG14079 CG14085 CG14102 CG14102-RA
CG14103 CG14104 CG14130 CG14135 CG1416 CG14174 CG14174-RA CG1418 CG14182 CG14186 CG14194 CG14196 CG14200 CG14200-RA CG14207 CG14207-RA CG14210 CG14220 CG14223 CG14229 CG14232 CG14235-RA CG14244 CG14252 CG14253
CG14275 CG14292 CG14292-RA CG14309 CG14312 CG14314 CG14321 CG14321-RA CG14322 CG14339 CG14341 CG14353-RA CG1440 CG14408 CG14408-RC CG14411 CG14414 CG14434 CG14435 CG14438-RB CG14440 CG14441 CG14442 CG14442-RA CG14446-RA
CG14450 CG14450-RA CG14464 CG14478 CG14480 CG14481 CG14483 CG14502 CG14543 CG14545 CG14561 CG14562 CG14609 CG14610 CG14613 CG14629 CG1463 CG14630 CG14630-RA CG14635 CG14635-RA CG14641 CG14645 CG14646 CG14647
CG14650 CG14656-RA CG14657 CG14664 CG14664-RA CG14667 CG14671 CG1468 CG14693 CG14695 CG14696 CG14696-RA CG14710 CG14711 CG14712 CG14721 CG14755-RA CG14762 CG14762-RA CG14764 CG14764-RA CG14764-RB CG14767 CG14767-RB CG14786-RA
CG14795 CG14796-RA CG14805 CG14810 CG14814-RA CG14817 CG14819 CG14829 CG14834 CG1486 CG14860 CG14864 CG14864-RA CG14876 CG14879 CG14882 CG14882-RA CG14883 CG14893 CG14903 CG14907 CG14907-RB CG1492 CG14929-RA CG14965
CG14966 CG14967-RA CG14968 CG14969 CG14971 CG14982 CG14985 CG14985-RB CG14990 CG14990-RA CG14995 CG14995-RC CG14995-RD CG15011 CG15012 CG15019 CG15024 CG15025 CG15073 CG15082 CG15083 CG15097 CG15098 CG15107 CG15111
CG15117 CG15117-RC CG15118 CG15120 CG15120-RA CG1513 CG15141 CG15160 CG15199 CG15201 CG15202 CG15208 CG15211 CG15213 CG15237 CG15245 CG15246 CG15279 CG15306 CG15308 CG15308-RB CG15317 CG1532 CG15335-RB CG15343
CG15356 CG15356-RA CG15362 CG15365 CG15375 CG15386 CG15390 CG15435 CG15439 CG15443 CG15445 CG15456 CG15456-RA CG15465 CG15482 CG15484 CG15514 CG15517 CG15523-RB CG15525 CG15528 CG15533 CG15533-RA CG15535 CG15536
CG15544 CG15561 CG15601 CG15609-RE CG15611 CG15629 CG15643 CG15658-RA CG15673 CG15673-RC CG15675 CG15701 CG15706 CG1571 CG15715 CG15717 CG1572 CG15739 CG15742 CG15742-RC CG15744-RA CG15747 CG1575 CG15771 CG1578
CG15784 CG15814 CG1582 CG15822 CG15824 CG15828-RB CG15861 CG15881-RA CG15891-RA CG15892 CG15908 CG15912 CG15916 CG15922 CG15923 CG15930 CG1602 CG1603 CG1607 CG1620 CG1622 CG1628 CG1632 CG1635 CG1636
CG1637 CG1647 CG1648 CG1663 CG16700 CG1671 CG16711 CG16717 CG16718-RB CG16721 CG16736 CG16736-RA CG16751 CG16753 CG16758 CG16758-RE CG1677 CG16779 CG16779-RA CG16787 CG16804 CG16812 CG16833-RB CG16849-RA CG16888
CG16890 CG16896 CG16903 CG16908-RA CG16936-RA CG1695 CG16952 CG16953 CG16971 CG16972 CG16974 CG16974-RA CG16985 CG16986 CG16989 CG17002 CG17019 CG1703 CG17068 CG17078 CG17090-RA CG17110 CG17127 CG17127-RA CG17145
CG17159 CG17186 CG17187 CG17207 CG17209-RC CG17219 CG17224 CG17230 CG17233 CG17249 CG17264 CG17266 CG17271 CG17292 CG17294 CG17327 CG17328 CG17337-RA CG17338 CG17343 CG17361 CG17364 CG1737 CG17370-RC CG1738
CG17385 CG17454-RA CG17490 CG17493 CG17494-RB CG1750 CG17508 CG17508-RA CG17544 CG17562 CG17570 CG17574 CG17593 CG17597 CG17600 CG17625 CG17636 CG17636-RA CG1764 CG17646 CG17646-RA CG17648 CG17658 CG17660 CG17667-RB
CG17681 CG17681-RA CG17689-RA CG17691-RA CG17691-RE CG17691-RG CG17712 CG17717 CG17717-RA CG17721 CG17734 CG17734-RB CG17735-RB CG17746 CG17754 CG17754-RA CG17816 CG17829-RC CG17834 CG17838-RE CG17838-RF CG17841 CG17855 CG17883 CG1792
CG17928 CG17977 CG18004 CG18004-RA CG18011 CG18048 CG18065-RA CG18081 CG1809 CG18094 CG1812 CG18135 CG18135-RA CG18135-RC CG18135-RD CG18170 CG18178 CG18213 CG18213-RB CG1824 CG18249 CG18249-RA CG18259 CG18262 CG18273
CG18278 CG18343 CG1835 CG1840 CG18418 CG18418-RA CG18428 CG18428-RA CG1847 CG18528 CG18547 CG18549 CG18599 CG18659 CG18659-RA CG18731 CG18731-RA CG18747 CG18747-RB CG18766 CG18815-RA CG18870 CG1888 CG1896 CG1902
CG1910 CG1927 CG1943 CG1951 CG1965 CG1998 CG2003 CG2004 CG2006 CG2017 CG2021 CG2059 CG2065 CG2076 CG2082 CG2100 CG2116 CG2124 CG2126 CG2129 CG2147 CG2159 CG2162 CG2186 CG2201
CG2202 CG2211 CG2217 CG2218 CG2224 CG2225 CG2246 CG2247 CG2260 CG2310 CG2321 CG2493 CG2519 CG2604 CG2608 CG2611 CG2617 CG2641 CG2656 CG2685 CG2694 CG2698 CG2701 CG2712 CG2747
CG2765 CG2767 CG2790 CG2794 CG2807 CG2818 CG2852 CG2865 CG2875 CG2887 CG2889 CG2906 CG2909 CG2921 CG2924 CG2926 CG2931 CG2972 CG2991 CG2993 CG30001 CG30005-RA CG30015 CG30016 CG30020
CG30022 CG30046-RB CG30051-RC CG30059 CG30065 CG30076 CG3009 CG30094-RA CG30096 CG30099 CG30100 CG30103 CG30105 CG30108 CG30109 CG30115-RE CG30120 CG30122 CG30122-RB CG30156 CG30182 CG30183 CG30197 CG30279 CG30280
CG30289 CG3032 CG30338 CG30346 CG30349 CG3036 CG30377 CG30377-RA CG30379 CG3038 CG30381-RB CG30383 CG30387-RG CG30389 CG30392 CG30392-RA CG30394 CG3040 CG30414-RA CG30423 CG30423-RB CG30427 CG30427-RC CG30440 CG3045
CG30466 CG30466-RA CG30484 CG30484-RA CG30492 CG30492-RE CG3061 CG3071 CG3085 CG31033-RB CG31033-RE CG31038 CG31038-RC CG3104 CG31041 CG31041-RA CG31063 CG31064 CG31064-RE CG31075 CG31098 CG31100 CG31109 CG31122 CG31123
CG31125 CG31126 CG31126-RA CG31141 CG31149-RA CG31169 CG31169-RB CG31174 CG31176 CG31183 CG31188 CG31195 CG31211 CG31220-RA CG31224 CG31232 CG31279 CG31279-RB CG31287 CG31287-RA CG31337 CG31342 CG31367-RA CG31368 CG31373
CG31381 CG31381-RA CG31388-RA CG31392 CG31392-RA CG31407 CG31441 CG31493 CG31516 CG31522 CG31522-RD CG31550 CG3156 CG31612 CG31619-RB CG31626 CG31626-RB CG3163 CG31635 CG31636-RA CG31637 CG31638 CG3164 CG3165 CG31650
CG31678 CG3168 CG31688 CG31689 CG31705 CG31710 CG31729 CG31751 CG31759 CG31759-RC CG3176 CG31763-RA CG31777 CG31793 CG31798 CG31800 CG31808-RC CG31810 CG31812-RB CG31821 CG31886 CG31898 CG31917 CG31922 CG31928
CG31937 CG31937-RA CG31955 CG31974 CG3198 CG31998 CG31998-RA CG32016-RC CG32017 CG32022 CG32024 CG32039-RA CG32043-RC CG32061 CG32066 CG32069 CG32071 CG32074 CG32091 CG32095 CG32100 CG32104 CG32104-RB CG32107 CG32107-RA
CG32108-RA CG32109 CG32133-RA CG32147 CG32158-RE CG32161 CG32163 CG32164-RA CG32176 CG32194 CG32195 CG32195-RA CG32196 CG32202 CG32221 CG3223 CG32243 CG32249 CG3225 CG3226 CG32263-RA CG32264 CG32264-RB CG32264-RE CG32264-RF
CG32267 CG32276 CG32278 CG32280 CG32301 CG32301-RC CG32306-RD CG32313 CG32316 CG32365 CG32369 CG32377-RA CG32409 CG32425 CG32428 CG32428-RA CG32436 CG32440 CG32448 CG32452 CG32452-RB CG32473 CG32473-RA CG32473-RB CG32473-RC
CG32483 CG32512 CG32521-RA CG3253 CG32536 CG32541-RA CG32547 CG32549-RA CG32554 CG32573 CG32573-RA CG32576 CG32579 CG32625 CG32626-RD CG32638 CG32647 CG32679 CG32679-RA CG32685-RC CG32695 CG32700 CG32705 CG32706 CG32708
CG32708-RA CG32717-RA CG32741-RA CG32756 CG32763-RA CG32767 CG32767-RB CG3277 CG32772 CG32782-RC CG32812 CG32813 CG32813-RC CG32813-RD CG32813-RE CG32832 CG32856 CG32920 CG3294 CG32955 CG32982 CG33017 CG33017-RB CG33047 CG33056-RE
CG33062 CG33067 CG3308 CG33080 CG33082-RA CG3309 CG33093 CG33111 CG33116 CG33138-RA CG33144 CG33154 CG33155 CG33158 CG33170 CG33170-RA CG33171-RE CG33172 CG33177 CG33181 CG33181-RD CG33199 CG33203 CG33217 CG33228
CG33228-RA CG33230 CG33232-RA CG33256-RA CG33260-RB CG33260-RC CG33272 CG33282-RB CG33298 CG33303-RA CG33346 CG3335 CG33453 CG33465 CG33465-RB CG33474 CG33474-RA CG3348 CG33493 CG33493-RA CG33494 CG33514 CG33515-RA CG33523 CG33523-RD
CG33542-RA CG33558-RA CG3356 CG3358 CG33626 CG33632 CG33635 CG33635-RA CG3364 CG33644 CG33645 CG33679 CG33679-RA CG3368 CG33691-RB CG33695 CG33714-RA CG3376 CG33775 CG33784 CG33791 CG33791-RB CG33792 CG3386 CG33932
CG33941 CG33947 CG33958 CG33960-RB CG33964 CG33969 CG33977-RA CG33981 CG33995 CG34001 CG34001-RA CG34005 CG34005-RA CG34005-RB CG34007 CG34012-RA CG34015 CG3402 CG34033 CG34033-RA CG34039-RA CG34054 CG34054-RA CG3407 CG3408
CG34117 CG34117-RA CG34126 CG34126-RB CG34132 CG34133 CG34136-RA CG34140 CG34144-RA CG34148 CG34148-RA CG34150 CG34163 CG34164 CG34179 CG3419 CG34192-RA CG34199 CG3420 CG34200 CG34203 CG34213 CG34213-RA CG34231 CG34244
CG34250 CG34263 CG34288 CG34290 CG34299 CG34308 CG34310 CG34313 CG34315 CG34317-RA CG34325 CG34339-RB CG34345 CG34346-RD CG34347 CG34348 CG34352-RA CG34355 CG34359-RC CG3436 CG3437 CG34370 CG34376 CG34396 CG34406
CG34408 CG34415-RC CG34417 CG34457 CG3448 CG3500 CG3505 CG3520 CG3529 CG3534 CG3548 CG3552 CG3566 CG3589 CG3594 CG3603 CG3609 CG3618 CG3625 CG3626 CG3632 CG3641 CG3651 CG3652 CG3655
CG3662 CG3663 CG3698 CG3702 CG3703 CG3719 CG3726 CG3732 CG3735 CG3740 CG3744 CG3748 CG3764 CG3770 CG3776 CG3777 CG3788 CG3793 CG3803 CG3808 CG3815 CG3823 CG3829 CG3847 CG3860
CG3862 CG3894 CG3902 CG3907 CG3909 CG3918 CG3919 CG40006 CG4004 CG40045 CG40045-RA CG4022 CG4036 CG4041 CG4042 CG40451-RA CG4049 CG4069 CG4074 CG4080 CG4098 CG41099 CG41128 CG4119 CG41623-RA
CG4174 CG4186 CG4199 CG4210 CG42232 CG42238 CG42238-RA CG42239 CG42239-RA CG42240 CG42240-RA CG42245 CG42245-RA CG42258 CG42260 CG42260-RA CG42268 CG42286-RA CG4230 CG42306 CG42307 CG42313-RA CG42321-RH CG42324 CG42326
CG42326-RD CG42327 CG42331 CG42336 CG42340 CG42353 CG42354 CG42360 CG42361 CG42361-RA CG42371 CG42372 CG42372-RA CG42374-RA CG42376 CG42379 CG4238 CG42380 CG42381 CG42382 CG42388-RF CG42389-RG CG4239 CG42391 CG42394
CG42445 CG42455 CG42488 CG42495 CG42496 CG42497 CG42507 CG42512 CG42514 CG42516 CG42524 CG42526 CG42534 CG42535 CG42535-RA CG42536 CG42536-RA CG42542 CG42550-RA CG42554 CG42560-RA CG42564 CG42568 CG42588 CG4259
CG42613 CG42663 CG42663-RB CG42671 CG42674 CG42676 CG42680 CG4269 CG42694 CG42697 CG42699 CG42700 CG42709 CG42711 CG42714 CG42724 CG42740-RA CG42747 CG42775-RA CG4278 CG42788 CG42806-RB CG4281 CG42810 CG42813-RA
CG4282 CG42832 CG42833 CG42833-RA CG4287 CG4291 CG4293 CG4294 CG4297 CG43062-RA CG43066 CG43072-RA CG43074 CG43074-RA CG43102 CG43113 CG43124 CG43124-RA CG4313 CG43155 CG43163 CG43175 CG4318 CG43190 CG43191
CG43229 CG43293 CG43317 CG4332 CG43324 CG43346 CG43348 CG43367 CG4338 CG4360 CG43658 CG43736 CG43737 CG43739 CG43759 CG43783 CG43796 CG43844 CG43845 CG43886 CG4390 CG43954 CG43968 CG44040 CG44088
CG44194 CG4424 CG44242 CG44245 CG44247 CG44249 CG44286 CG44303 CG44325 CG4440 CG44422 CG4452 CG44532 CG4455 CG4459 CG4476 CG44774 CG44838 CG4496 CG4497 CG45049 CG45071 CG45084 CG45085 CG45086
CG45087 CG45088 CG45089 CG45092 CG45100 CG45101 CG4511 CG45218 CG45263 CG4537 CG4553 CG4554 CG45544 CG4558 CG4570 CG4572 CG4592 CG4593 CG4596 CG4598 CG4610 CG4611 CG4612 CG4615 CG4619
CG4627 CG46280 CG46281 CG4629 CG4630 CG46306 CG46309 CG46310 CG46311 CG46312 CG46320 CG46339 CG46385 CG4639 CG4645 CG4658 CG4676 CG4678 CG4686 CG4707 CG4730 CG4733 CG4768 CG4789 CG4806
CG4820 CG4822 CG4826 CG4829 CG4831 CG4853 CG4854 CG4856 CG4860 CG4866 CG4880 CG4882 CG4887 CG4896 CG4914 CG4927 CG4949 CG4970 CG4972 CG4975 CG4984 CG4991 CG5003 CG5004 CG5026
CG5039 CG5043 CG5056 CG5068 CG5080 CG5087 CG5104 CG5112 CG5114 CG5116 CG5126 CG5131 CG5134 CG5135 CG5149 CG5151 CG5174 CG5180 CG5191 CG5196 CG5199 CG5214 CG5245 CG5250 CG5254
CG5273 CG5274 CG5275 CG5276 CG5290 CG5292 CG5323 CG5327 CG5335 CG5339 CG5340 CG5346 CG5359 CG5364 CG5390 CG5439 CG5445 CG5446 CG5447 CG5455 CG5466 CG5478 CG5500 CG5510 CG5515
CG5516 CG5535 CG5541 CG5555 CG5558 CG5567 CG5569 CG5592 CG5608 CG5611 CG5653 CG5664 CG5674 CG5676 CG5704 CG5707 CG5708 CG5715 CG5726 CG5742 CG5746 CG5757 CG5758 CG5767 CG5776
CG5787 CG5793 CG5800 CG5805 CG5808 CG5822 CG5823 CG5828 CG5835 CG5846 CG5850 CG5854 CG5861 CG5877 CG5880 CG5885 CG5886 CG5888 CG5913 CG5916 CG5934 CG5946 CG5953 CG5958 CG5961
CG5973 CG5989 CG6000 CG6001 CG6005 CG6006 CG6013 CG6023 CG6028 CG6040 CG6083 CG6094 CG6106 CG6126 CG6154 CG6178 CG6180 CG6191 CG6195 CG6204 CG6230 CG6231 CG6236 CG6254 CG6276
CG6282 CG6294 CG6299 CG6301 CG6310 CG6316 CG6321 CG6324 CG6325 CG6329 CG6330 CG6333 CG6340 CG6356 CG6409 CG6418 CG6420 CG6421 CG6424 CG6425 CG6428 CG6429 CG6443 CG6454 CG6465
CG6470 CG6479 CG6482 CG6511 CG6537 CG6547-RA CG6565 CG6567 CG6574 CG6583 CG6592 CG6602 CG6607 CG6654 CG6656 CG6664 CG6674 CG6678 CG6683 CG6685 CG6686 CG6689 CG6695 CG6700 CG6701
CG6707 CG6726 CG6761 CG6766 CG6769 CG6785 CG6788 CG6791 CG6833 CG6843 CG6845 CG6847 CG6854 CG6878 CG6885 CG6891 CG6908 CG6922 CG6923 CG6928 CG6933 CG6937 CG6959 CG6961 CG6962
CG6983 CG6985 CG6994 CG7006 CG7011 CG7025 CG7029 CG7044 CG7049 CG7054 CG7059 CG7071 CG7099 CG7101 CG7110 CG7115 CG7120 CG7130 CG7133 CG7139 CG7148 CG7149 CG7156 CG7166 CG7168
CG7182 CG7194 CG7202 CG7220 CG7222 CG7227 CG7246 CG7255 CG7272 CG7275 CG7289 CG7322 CG7326 CG7341 CG7367 CG7369 CG7376 CG7379 CG7386 CG7394 CG7407 CG7453 CG7458 CG7460 CG7477
CG7484 CG7488 CG7509 CG7518 CG7519 CG7523 CG7530 CG7536 CG7546 CG7550 CG7556 CG7564 CG7565 CG7582 CG7600 CG7627 CG7632 CG7646 CG7647 CG7656 CG7668 CG7685 CG7692 CG7706 CG7707
CG7720 CG7728 CG7730 CG7737 CG7739 CG7744 CG7745 CG7747 CG7755 CG7772 CG7785 CG7789 CG7791 CG7800 CG7824 CG7841 CG7849 CG7857 CG7871 CG7878 CG7879 CG7881 CG7889 CG7900 CG7903
CG7906 CG7914 CG7920 CG7943 CG7945 CG7950 CG7963 CG7966 CG7970 CG7974 CG7985 CG7987 CG7991 CG7997 CG8001 CG8003 CG8004 CG8010 CG8020 CG8026 CG8031 CG8032 CG8034 CG8036 CG8043
CG8046 CG8054 CG8060 CG8064 CG8066 CG8067 CG8079 CG8089 CG8093 CG8097 CG8112 CG8128 CG8132 CG8142 CG8149 CG8159 CG8173 CG8176 CG8180 CG8185 CG8187 CG8191 CG8195 CG8197 CG8204
CG8206 CG8229 CG8237 CG8243 CG8249 CG8272 CG8281 CG8289 CG8292 CG8298 CG8312 CG8314 CG8319 CG8320 CG8321 CG8323 CG8326 CG8353 CG8360 CG8366 CG8372 CG8379 CG8388 CG8389 CG8401
CG8405 CG8441 CG8446 CG8446-RE CG8460 CG8468 CG8478 CG8490 CG8500 CG8501 CG8507 CG8516 CG8520 CG8531 CG8545 CG8547 CG8568 CG8569 CG8578 CG8600 CG8613 CG8617 CG8620 CG8642 CG8661
CG8668 CG8671 CG8673 CG8675 CG8677 CG8679 CG8726 CG8728 CG8765 CG8768 CG8777 CG8778 CG8785 CG8788 CG8810 CG8814 CG8818 CG8834 CG8837 CG8839 CG8841 CG8861 CG8892 CG8908 CG8915
CG8924 CG8925 CG8927 CG8929 CG8939 CG8944 CG8950 CG8993 CG9003 CG9008 CG9018 CG9030 CG9044 CG9067 CG9068 CG9084 CG9107 CG9114 CG9135 CG9143 CG9147 CG9150 CG9171 CG9175 CG9184
CG9205 CG9215 CG9216 CG9240 CG9243 CG9257 CG9281 CG9288 CG9300 CG9302 CG9304 CG9328 CG9330 CG9331 CG9332 CG9344 CG9346 CG9356 CG9360 CG9372 CG9380 CG9391 CG9399 CG9406 CG9416
CG9427 CG9436 CG9469 CG9471 CG9480 CG9485 CG9514 CG9536 CG9547 CG9555 CG9577 CG9578 CG9581 CG9599 CG9609 CG9626 CG9636 CG9641 CG9663 CG9674 CG9706 CG9727 CG9743 CG9752 CG9775
CG9784 CG9795 CG9798 CG9799 CG9837 CG9839 CG9855 CG9875 CG9890 CG9896 CG9902 CG9915 CG9917 CG9920 CG9921 CG9922 CG9932 CG9945 CG9948 CG9986 CG9988 CG9992 Charon chas chb
Chc Chchd2 Chchd3 Chd1 Chd3 Chd64 CheA56a CheB42c CheB42c-RA CheB93a CheB93b CheB93b-RA cher CHES-1-like CHES-1-like-RA CHES-1-like-RB Chi chic chico chif chinmo chk CHKov1 ChLD3 chm
chm-RA Chmp1 chn Chpf Chrac-14 Chrac-16 chrb Chro Cht10 Cht11 Cht2 ci Ciao1 CIAPIN1 cib cic cid cin cindr Cip4 Cip4-RB Cipc Cirl Cisd2 Ciz1
ck Cka CkIalpha CkIIalpha CkIIalpha-i1 CkIIalpha-i3 ckn Cks30A Cks85A Clamp Claspin Clbn Clc ClC-b ClC-c Clic CLIP-190 Cln7 Clp ClpP ClpX CLS clu cm cmb
cmet Cmpk cn cnc Cndp2 cni cnk cnn cno Cnot4 CNPYb Cnx99A Coa7 Col4a1 cold colt comm2 comt cona Cont conu conv Coprox Coq10 Coq2
Coq3 Coq5 Coq6 Coq7 Coq8 Coq9 cora CoRest Corin corn coro corolla cort Cortactin corto cos Cox17 COX4 COX5A COX5B COX6B COX7A COX7AL COX7AL2 COX7B
COX7C COX7CL COX8 Cp110 Cp110-RC Cp190 cpa cpb Cpes Cph cpo Cpr Cpr50Cb Cpr60D Cpr62Ba Cpr62Ba-RB Cpr67Fb Cpr73D Cpsf100 Cpsf160 Cpsf5 Cpsf73 cpx CR14117 Crag
CRAT crb crc CrebA CrebB Creld CRIF crim Crk crm CRMP crn croc crok crol CROT crp crq Crtc Cse1 Csk Csl4 CSN3 CSN4 CSN5
CSN6 CSN7 CSN8 Csp CstF50 CstF64 csul csw ct CT19744 cta CtBP Ctf4 Cth CtIP ctp Ctps Ctr1B Ctr9 ctrip CtsB CtsK1 CtsL1 CtsL4 cu
Cubn2 cue cuff Cul1 Cul2 Cul3 Cul4 Cul5 Cul6 cup cutlet cv cv-2 cv-c cv-d cwo cyc CycA CycB CycB3 CycC CycD CycE CycG CycH
CycH-RA CycJ CycT CycY Cyfip CYLD Cyp1 Cyp12b2 cyp33 Cyp40 Cyp4e2 Cyp6a16 Cyp6a2 Cyp6a20 Cyp6a22 Cyp6a23 Cyp6a8 Cyp6a9 Cyp6d4 Cyp6v1 Cyp6w1 cype Cypl cyr CysRS
CysRS-m cyst Cyt-b5 Cyt-b5-r Cyt-c-p Cyt-c1 D1 D12 D19A D19B D2hgdh d4 da DAAM Daao1 Dab dac Dad Dad1 daed dah Dak1-RA dally dap Dap160

Transcription factor: TfIIB (Transcription factor IIB)
